Cocaine-Related Disorders
Homo sapiens, miEAA, miRWalk Diseases mature

microRNAs (3):
hsa-let-7d-5p hsa-miR-124-3p hsa-let-7d-3p
